# C3 glomerulopathy

Organism: Homo sapiens
Source: DisGeNET, curated associations
Class: Disease or Syndrome

Associated genes (9):
- CFH (complement factor H): score 0.40; GENOMICS_ENGLAND; 1 papers
- CFHR5 (complement factor H related 5): score 0.37; GENOMICS_ENGLAND; 3 papers
- C3 (complement C3): score 0.33; GENOMICS_ENGLAND; 1 papers
- CFHR1 (complement factor H related 1): score 0.32; GENOMICS_ENGLAND; 2 papers
- CD46 (CD46 molecule): score 0.31; GENOMICS_ENGLAND; 1 papers
- CFB (complement factor B): score 0.30; GENOMICS_ENGLAND; 1 papers
- CFHR2 (complement factor H related 2): score 0.30; GENOMICS_ENGLAND; 2 papers
- CFI (complement factor I): score 0.30; GENOMICS_ENGLAND; 1 papers
- DGKE (diacylglycerol kinase epsilon): score 0.30; GENOMICS_ENGLAND; 1 papers

UMLS: C4087273
